Organism: Homo sapiens
Source: Enrichr library DisGeNET
Set type: genes associated with a disease
Resource: https://www.disgenet.org

Genes (40):
ERVK-21, ERVK-6, NR1I2, SAMHD1, ERVK-11, S100B, CUL4A, DEK, ITIH4, CBL, SARDH, CD38, ERVK-22, ERVK-25, CXCR4, ERVK-9, ERVK-19, ERVK-24, CXCR6, ERVK-18, GPNMB, CD34, ERVK-10, ERVK-20, CCR1,
ERVW-1, IL6R, ERVK-12, ERVK-7, CCR3, POLR3B, PTPA, REG1A, PDPN, CCR5, RCL1, ARMC9, ERVW-4, ERVK-8, AKR1A1

Set: Human immunodeficiency virus, type 2 [HIV-2] infection in conditions classified elsewhere and of unspecified site
